Organism: Homo sapiens
Source: CellMarker 2.0
Tissue: Testis
Condition: normal

Marker genes (7):
- COL4A1 (collagen type IV alpha 1 chain): experiment (PMID 32504559)
- CXCL12 (C-X-C motif chemokine ligand 12): experiment (PMID 32504559)
- ICFBP5: experiment (PMID 32504559)
- ICFBP7: experiment (PMID 32504559)
- ITGA1 (integrin subunit alpha 1): experiment (PMID 32504559)
- NR2F2 (nuclear receptor subfamily 2 group F member 2): experiment (PMID 32504559)
- STEAP4 (STEAP4 metalloreductase): experiment (PMID 32504559)

Cell type: F-Pericyte, Testis
Papers: Single-Cell RNA Sequencing of Human, Macaque, and Mouse Testes Uncovers Conserved and Divergent Features of Mammalian Spermatogenesis. Developmental cell 2020 (PMID 32504559)
